# SEC61A2

Organism: Homo sapiens
Source: Harmonizome dataset Pathway Commons Protein-Protein Interactions
Set type: interacting protein
Association: protein-protein associations from low-throughput or high-throughput protein-protein interaction data
Measurement: association by data aggregation

Sec61 alpha 2 subunit (S. cerevisiae). The protein encoded by this gene has similarity to a mouse protein which suggests a role in the insertion of secretory and membrane polypeptides into the endoplasmic reticulum. It may also be required for the assembly of membrane and secretory proteins. Alternative splicing results in multiple transcript variants. [provided by RefSeq, Dec 2008] (NCBI Entrez Gene Database, 55176)

Genes (93):
DOCK7 DMWD USP19 SIGMAR1 NUP205 DNAJA1 GCN1 CFTR TRIP13 PYGL HERC2 CYC1 UNC45A FKBP8 DNAJB1 HSD17B12 SPNS1 SFXN3 IPO7 SEC61B KPNB1 NPEPPS ECPAS COX15 HMOX2
CCDC47 TMEM33 VDAC2 XPOT AFG3L2 SPCS3 CSE1L TRIP12 APOB SEC11A NUP160 SFXN4 TRIM21 SEC61A1 SUCLG2 IRAK1 NEURL4 COPB1 SPCS1 LRPPRC PARK7 SLC25A22 LGALS4 FANCI IMMT
ABCD3 VPS4A CDK1 HSP90AB1 RPN2 FAT1 SRPRB CAMK2G NUP93 UBC GEMIN4 TELO2 SAAL1 CLN3 HSPA1B DDX20 ATAD1 LMNA GANAB SLC1A5 S100A7 SPCS2 ESYT2 ACADSB PHB1
VCP CAPNS1 RIF1 SEC61G SEC11C ONECUT1 ATG7 FAM120A PCMT1 PRKDC AUP1 HCLS1 PDHA1 XPO1 NRF1 TNPO3 SLC25A11 SLC25A10

Link: http://www.ncbi.nlm.nih.gov/gene/55176
